GO term: positive regulation of intracellular signal transduction
Species: Dictyostelium discoideum
Database: Gene Ontology annotations
Description: Any process that activates or increases the frequency, rate or extent of intracellular signal transduction.
Identifier: GO:1902533
Synonyms: positive regulation of intracellular signaling chain; up regulation of intracellular signal transduction; up regulation of intracellular signaling chain; up-regulation of intracellular signal transduction; up-regulation of intracellular signaling chain; upregulation of intracellular signal transduction
Parent terms: is a positive regulation of signal transduction; is a regulation of intracellular signal transduction
Regulates: positively regulates intracellular signal transduction
Child terms with annotated genes: positive regulation of TOR signaling (20); positive regulation of hippo signaling (1); positive regulation of MAPK cascade (2); positive regulation of calcium-mediated signaling (1); positive regulation of small GTPase mediated signal transduction (8); positive regulation of phosphatidylinositol 3-kinase/protein kinase B signal transduction (13); positive regulation of SREBP signaling pathway (1)
Aspect: biological process
Evidence codes: IEA electronic annotation

Genes annotated directly (1):
- mapbpip (hypothetical protein): involved in, IEA

Further genes annotated to more specific terms (38):
gskA, lst8, DDB_G0281111, DDB_G0291948, rapA, rheb, corB, pdkB, sec13, DDB_G0292036, gpbA, ragC, DDB_G0283567, piaA, grlL, DG1105, gefM, DDB_G0277257, gefA, pdkA, DDB_G0277747, rasG, DDB_G0292056, gbpC, DDB_G0304683,
glkA, DDB_G0280247, DDB_G0267776, wdr24, ragA, pikB, rasC, gefH, DDB_G0292160, racE, DDB_G0274833, gefB, pikA
